Organism: Macaca mulatta
Source: Gene Ontology annotations
Aspect: cellular component
Evidence codes: IBA biological aspect of ancestor; IEA electronic annotation

Genes annotated directly (1):
- INSC (INSC spindle orientation adaptor protein): is active in, IBA

Genes annotated directly: located in, IEA (5):
- MYO5B (myosin VB)
- PRKCZ (protein kinase C zeta)
- SAPCD2 (suppressor APC domain containing 2)
- SPTBN5 (spectrin beta, non-erythrocytic 5)
- TCHP (trichoplein keratin filament binding)

Further genes annotated to more specific terms (1):
GPSM2

GO term: apical cortex
The region that lies just beneath the plasma membrane on the apical edge of a cell.
Identifier: GO:0045179
Parent terms: is a cell cortex region
Child terms with annotated genes: raps-insc complex (2)
